HOXC13 (homeobox C13)
Homo sapiens, ChEA3 tissue library, skin

Content: genes co-expressed with the factor in samples of this tissue

Co-expressed genes (300):
RHOD, TMEM40, PRRG2, GJB5, IRX4, GNA15, RAET1L, CDA, TSTD1, KDF1, CYB5R1, CES2, SP6, EFNA1, SFN, VGLL1, TMEM265, S100A16, RNF167, ADIPOR1, CPTP, RNASEH2CP1, GJB3, VAMP8, CLTB,
TMEM238, SLC38A5, RASSF7, HES2, SOX15, MAPKAPK3, TGM4, DUSP14, HSPB1, BAK1, C19orf33, TNFSF9, CYSRT1, TGM1, FXYD3, TUBA4A, KRT17, SPRR1B, ZFP57, CNKSR1, PGLYRP4, RAB25, S100A14, HOXA1, IGFL1,
PPDPF, PRSS8, PRDX5, BBLN, EPS8L2, CBLC, LIMK2, SPRR1A, CDC34, IZUMO4, LAD1, KRT6A, PKP3, SULT2B1, ENTPD2, HOXC12, NIPAL4, GPR87, ANXA8, TMEM102, GREP1, ELOVL1, FAU, SPRR2E, HMCES,
PRKCZ, ZNF385A, STARD10, JUP, AP1M2, PWWP2B, ZNF524, ITPKC, ELMO3, MDFI, JMJD7, IL20RB, CITED4, SLC44A3-AS1, CDIP1, GAST, CRB3, SPRR2D, NFKBIL1, PDLIM4, TMBIM1, FBXO2, UBALD1, CSTB, CD1D,
SH3BP1, CD164L2, UBAP1, MVK, RNF126, B4GALNT3, DSCAM, SLC25A39, ZNF296, H1-10, OVOL2, OVCA2, RPS6KA4, LLGL2, C15orf62, MROH6, RNF39, ZNF219, YDJC, KLK14, SPMIP9, RPS16, TRAPPC3, GIPC1, ARRDC1,
KRT80, LMTK3, GRHL3, CRYBG2, ARF5, SPINT1, C1orf116, EPN3, ANXA8L1, RP4-539M6.19, DHDH, CCNO, NSFL1C, GJB4, SERPINB7, PRSS3, ZNF205, KLK10, KRT6B, TENT5B, REEP4, PHLDA3, FGF11, ATG4D, S100A10,
SLPI, INPP5D, ZMYND19, KRT16P6, RP1-20N18.10, EIF6, MICALL1, SYNGR2, IL18, AAMP, ERF, PACSIN3, RABGGTA, UPK3BL1, RPL28, TACSTD2, CPA2, RAB5IF, SACK1H, PI4K2A, EIF3K, LGALS9B, AUP1, MRPL4, LYLDT1,
ARTN, RRAD, TMEM141, DEDD2, EPHB3, DDRGK1, KLC3, STUB1, SMIM22, CKMT1A, TOLLIP, BCAM, PPP1R13L, UGT1A6, CLIC3, GUK1, CKMT1B, PGAP2, ESRP2, LGALS9C, KRT75, APEX2, TRIM16, MCAT, KLK5,
F12, STX5, EI24, CCDC124, DUSP9, NPM3, ZBED2, AP1S1, C6orf132, UBAC1, B3GNT3, PRELID1, SLC31A2, MANBAL, SLC33A2, AC003682.17, SLC27A4, UBALD2, AHCY, ADAT3, PRMT5, PDLIM1, RP11-2C24.9, CTDNEP1, RP11-402G3.3,
PORCN, PPP1R14B, SLC25A23, DOHH, IL38, BIK, RIPK4, TMEM79, CARD10, GM2A, HSD17B8, A2ML1, TMEM139, MSLN, ARL4D, ILRUN, RPS5, POLDIP2, DQX1, AMN, BCL2L1, MUL1, BEX2, GSK3A, CYP27B1,
RPS6KB2, SERINC2, IRF6, IVL, RPL29, IL22RA1, RPL35, UBE2M, RBCK1, GET3, RPL8, SSH3, ESRRA, EMD, TSEN34, C6orf15, KRT5, ADRM1, PNLIPRP3, F2RL1, LPAR5, TICAM1, ST14, RELL2, STXBP2,
CTB-60B18.23, GRB7, MRPL12, SDCBP2, LSR, NCF2, RPS2P5, NR2C2AP, SULF2, TMEM125, DNAJB2, SCNN1B, BAIAP2, DHRS1, PSMD8, GSTP1, AP1G2, C1orf74, ADGRF4, RAET1G, ZNF598, SLC66A2, TAX1BP3, EPOP, SBSN
